PRDM13 (PR/SET domain 13)
Homo sapiens, ChEA3 tissue library, hematopoietic

Content: genes co-expressed with the factor in samples of this tissue

Co-expressed genes (300):
NCAM2, ADGRB1, UROC1, ACTL8, PSAT1, RP5-860F19.8, ASS1, ME1, KRT18P21, SEMA3G, SLC7A2, GBE1, ECEL1, NOS2, DKK2, POU3F3, CHAT, RP11-350J20.9, PODXL2, DLL3, GDF1, BCHE, RP11-11A9.1, TRIM26BP, RP11-566K11.2,
HMGN1P13, EPOP, EDIL3, SIGLEC12, AC087762.1, NTSR1, DUSP5P1, OR1F1, ECM1, MAGEB18, SLC39A14, OR7E104P, APP, CBX8, SH3GL2, RPTOR, COCH, CHST4, RP11-159J3.1, MMRN1, ADAMTS20, TOMM20, PCDH10, SP7, PCDHB8,
SLC4A11, ABBA01000934.1, EBF4, PLPPR3, P4HA1, BARX1, AMH, ABCA3, RP11-11A9.2, BOP1, JAG2, SLC1A5, ASIC1, DLX1, CKB, PABPC4L, ALG1L13P, ISM1, PGAM1, RP11-108F13.2, PTPRF, BNIP3, OCSTAMP, ALDH1L2, ZIC2,
DASS-23B5.2, AHRR, CERS1, NDRG1, TMIE, SBK3, MUC4, HK2, WNT6, ANKRD63, NPW, PPP1R27, SLC7A15P, RP11-178H8.3, AC009477.7, DUX4L21, KCTD8, RP11-275O4.4, AJ239318.1, AC004866.3, RP11-424E7.6, RP11-1042B17.4, AC074375.1, DLGAP3, RP1-53C18.3,
RP11-289K10.1, SSTR5, RP11-747H12.1, CCNO, AC007312.3, PCDHGA11, NPVF, SREBF1, AC002075.3, SP9, ATP6V1G3, RP11-521A24.1, GAREM1, RP11-216L13.17, WNT10B, ALX3, PABPC1, OR8F1P, SSU72P1, TXNDC5, OR4C49P, RPL8, MARK2P6, CTD-3074O7.7, P4HB,
AP1S2P1, USP9YP23, NALF2, PTGER1, IFNA17, MTHFD2, DOT1L, RNF11P2, ALDOC, EBF3, RP11-15J23.1, RP11-457P14.6, DLX5, CYC1, LA16C-349E11.1, GJA10, RPP25, RP11-375N9.2, DAP3P2, LDHA, RP11-1H8.4, NKX2-2, FAM166AP7, NKX3-2, RP11-98P2.1,
ASPNAT, ATP2A2, VPS37D, SCD, RP11-34H11.6, UQCRFS1P2, ACSS3, DEFA5, AP000403.3, PVALEF, ST3GAL4, AC139103.1, SLC52A2, FAM78A, KRTAP12-3, HS6ST2, GAPDH, RBBP8NL, GARS1, DNAJC5G, CTB-60B18.6, SPR, CCDC106, GJA3, CYCSP22,
STT3B, RP11-350E12.4, HOXA13, CTC-471J1.10, TRGV6, MYC, EEF1A1P5, XPOT, UBE2SP1, LY6E, ONECUT2, MRPL12, WDR5, RP11-348M3.6, GLO1, AC005077.14, UNCX, GPC6, TGFBR3L, CCL20, SPANXN2, FLRT1, PTPRU, ARL5AP2, PRRC2A,
OR2H5P, NLRP4, CBLN4, RP11-736K12.1, NKD2, NCAM1, FXYD4, NACC1, MDFI, HCN2, DIAPH1, C20orf141, OR2T5, FIBCD1, MAS1L, KHSRP, RP11-350O14.18, AJM1, RAC3, PYGL, CFAP47, PPP6R1, RP11-349G13.2, IRX3, CLEC11A,
SSBP4, VHLL, TMPOP1, LEFTY2, MTDH, NXF3, CDKN2C, CCAR2, PACSIN3, PRELID2P1, RP11-201K10.3, WBP1LP2, NUDT8, MCCD1P2, ENO2, TOMM40, PTGES3, EEF2, SLC7A1, RP11-72M10.5, PCDHA14, LMAN1, PKM, REEP4, IGFBP2,
JRK, RP11-58O3.1, AD000091.3, UBE2S, VGLL3, FOXL1, RP11-805F19.4, AC093063.2, UBE2M, NOMO2, ITGB7, MSN, GRIA3, C1QL1P1, IGLV3-7, RP11-407A16.1, ERF, PHKA1, GSTM3P1, BAG6, RPS24, ABL1, SLC25A10, PCP4, NETO2,
UBE2QL1, MYLK2, KCNQ3, ALDOA, HMX2, CDC50A, RRS1, JSRP1, SCARB1, PCDHGA3, PPFIA2, HOXD12, SLC33A2, RP11-641D5.1, HSF1, RPL7A, SURF4, GPI, RCOR2, FOXP4, FOXD4L6, SF3A2, BHLHA15, SREBF2, SHMT2
